GO term: RNA transport
Species: Sus scrofa
Database: Gene Ontology annotations
Description: The directed movement of RNA, ribonucleic acids, into, out of or within a cell, or between cells, by means of some agent such as a transporter or pore.
Identifier: GO:0050658
Parent terms: is a nucleic acid transport; is a establishment of RNA localization
Child terms with annotated genes: RNA import into nucleus (3); RNA export from nucleus (68); RNA import into mitochondrion (4); mRNA transport (64); rRNA transport (2); snRNA transport (5); tRNA transport (5); miRNA transport (1)
Aspect: biological process
Evidence codes: IBA biological aspect of ancestor; IEA electronic annotation

Genes annotated directly (3):
- SIDT1 (SID1 transmembrane family member 1): involved in, IBA
- SIDT2 (SID1 transmembrane family member 2): involved in, IBA; IEA
- YBX1 (Y-box binding protein 1): involved in, IEA

Further genes annotated to more specific terms (89):
- A0A5G2QIU1
- A0A8W4F7V8
- A0A8W4F892
- A0A8W4FCQ0
- A0A8W4FF30
- A0A8W4FGL5
- A0A8W4FHW6
- A0A8W4FJ50
- A0A8W4FJN0
- A0A8W4FPE7
- A0A8W4FRL2
- CHTOP (chromatin target of PRMT1)
- DDX19B (DEAD-box helicase 19B)
- DDX25 (DEAD-box helicase 25)
- DDX39A (DExD-box helicase 39A)
- DDX39B (DExD-box helicase 39B)
- EIF4A3 (eukaryotic translation initiation factor 4A3)
- ENY2 (ENY2 transcription and export complex 2 subunit)
- F1RYG3
- F1RYG7
- F1SA35
- F1SRM6
- FMR1 (Fragile X messenger ribonucleoprotein 1)
- FXR1 (FMR1 autosomal homolog 1)
- FXR2 (FMR1 autosomal homolog 2)
- FYTTD1 (forty-two-three domain containing 1)
- GLE1 (GLE1 RNA export mediator)
- KIF5C (kinesin family member 5C)
- KPNB1 (karyopherin subunit beta 1)
- LOC100515533 (histone RNA hairpin-binding protein)
- LOC100524144 (ATP-dependent RNA helicase DDX19A)
- LOC110258677
- MAGOH (mago homolog, exon junction complex subunit)
- MCM3AP (minichromosome maintenance complex component 3 associated protein)
- MRPL18 (mitochondrial ribosomal protein L18)
- NCBP1 (nuclear cap binding protein subunit 1)
- NCBP2 (nuclear cap binding protein subunit 2)
- NCBP2L
- NCBP3 (nuclear cap binding subunit 3)
- NPAP1 (nuclear pore associated protein 1)
- NUP107 (nucleoporin 107)
- NUP133 (nucleoporin 133)
- NUP153 (nucleoporin 153)
- NUP155 (nucleoporin 155)
- NUP160 (nucleoporin 160)
- NUP188 (nucleoporin 188)
- NUP214 (nucleoporin 214)
- NUP35 (nucleoporin 35)
- NUP62 (nucleoporin 62)
- NUP85 (nucleoporin 85)
- NUP88 (nucleoporin 88)
- NUP93 (nucleoporin 93)
- NUP98 (nucleoporin 98 and 96 precursor)
- NUTF2 (nuclear transport factor 2)
- NXF1 (nuclear RNA export factor 1)
- NXT1 (nuclear transport factor 2 like export factor 1)
- NXT2 (nuclear transport factor 2 like export factor 2)
- PABPN1 (poly(A) binding protein nuclear 1)
- PCID2 (PCI domain containing 2)
- PEG10 (paternally expressed 10)
- PHAX (phosphorylated adaptor for RNA export)
- PNPT1 (polyribonucleotide nucleotidyltransferase 1)
- POLDIP3 (DNA polymerase delta interacting protein 3)
- POM121C (POM121 transmembrane nucleoporin C)
- QKI (QKI, KH domain containing RNA binding)
- RAE1 (ribonucleic acid export 1)
- RAN (RAN, member RAS oncogene family)
- RBM15B (RNA binding motif protein 15B)
- RBM8A (RNA binding motif protein 8A)
- SARNP (SAP domain containing ribonucleoprotein)
- SEM1 (SEM1, 26S proteasome complex subunit)
- SLBP (stem-loop histone mRNA binding protein)
- SNUPN (snurportin 1)
- SRSF3 (serine and arginine rich splicing factor 3)
- SSB (small RNA binding exonuclease protection factor La)
- THOC1 (THO complex subunit 1)
- THOC2 (THO complex subunit 2)
- THOC3 (THO complex subunit 3)
- THOC5 (THO complex subunit 5)
- THOC6 (THO complex subunit 6)
- TOMM20 (translocase of outer mitochondrial membrane 20)
- TOMM20L (translocase of outer mitochondrial membrane 20 like)
- TPR (translocated promoter region, nuclear basket protein)
- XPO1 (exportin 1)
- XPO5 (exportin 5)
- XPOT (exportin for tRNA)
- YTHDC1 (YTH N6-methyladenosine RNA binding protein C1)
- ZC3H11A (zinc finger CCCH-type containing 11A)
- ZC3H11D (zinc finger CCCH-type containing 11D)
